positive regulation of nervous system development
Drosophila melanogaster, Gene Ontology annotations

Any process that activates, maintains or increases the frequency, rate or extent of nervous system development, the origin and formation of nervous tissue.

Identifier: GO:0051962
Synonyms: up regulation of nervous system development; up-regulation of nervous system development; upregulation of nervous system development
Parent terms: is a positive regulation of developmental process; is a positive regulation of multicellular organismal process; is a regulation of nervous system development
Regulates: positively regulates nervous system development
Child terms with annotated genes: positive regulation of neurogenesis (67); positive regulation of synapse assembly (48)
Aspect: biological process
Evidence codes: IEA electronic annotation

Genes annotated directly (2):
- Mad (Mothers against dpp): involved in, IEA
- Smox (Smad on X): involved in, IEA

Further genes annotated to more specific terms (110):
- Abp1 (Actin binding protein 1)
- Actbeta (Activin-beta)
- Ama (Amalgam)
- Ank2 (Ankyrin 2)
- aPKC (atypical protein kinase C)
- Arfip (Arfaptin)
- ari-1 (ariadne 1)
- Arp2 (Actin-related protein 2)
- Arp3 (Actin-related protein 3)
- atl (atlastin)
- babo (baboon)
- btl (breathless)
- bun (bunched)
- cac (cacophony)
- CadN (Cadherin-N)
- Cals (Calsyntenin)
- caz (cabeza)
- Cdc37 (Cell division cycle 37)
- CG42638 (uncharacterized protein)
- chic (chickadee)
- Cka (Connector of kinase to AP-1)
- cpb (capping protein beta)
- Dap160 (Dynamin associated protein 160)
- dar1 (dendritic arbor reduction 1)
- daw (dawdle)
- DCTN1-p150 (Dynactin 1, p150 subunit)
- dlg1 (discs large 1)
- dpn (deadpan)
- dsh (dishevelled)
- E(spl)m3-HLH (Enhancer of split m3, helix-loop-helix)
- E(spl)mbeta-HLH (Enhancer of split mbeta, helix-loop-helix)
- E(spl)mgamma-HLH (Enhancer of split mgamma, helix-loop-helix)
- esg (escargot)
- Fmr1 (Fragile X messenger ribonucleoprotein 1)
- fz (frizzled)
- G9a (G9a)
- gbb (glass bottom boat)
- gcm (glial cells missing)
- GM130 (Golgi matrix protein 130 kD)
- hh (hedgehog)
- Hr51 (Hormone receptor 51)
- Hsp83 (Heat shock protein 83)
- htl (heartless)
- InR (Insulin-like receptor)
- kat-60L1 (katanin p60-like 1)
- klu (klumpfuss)
- Lis-1 (Lissencephaly-1)
- lva (lava lamp)
- Med (Medea)
- mir-124 (mir-124 stem loop)
- mir-219 (mir-219 stem loop)
- mir-315 (mir-315 stem loop)
- mir-31a (mir-31a stem loop)
- mir-8 (mir-8 stem loop)
- mir-ban (bantam)
- mnb (minibrain)
- Mob4 (MOB kinase activator 4)
- mTor (mechanistic Target of rapamycin)
- Myc (Myc)
- N (Notch)
- Nedd4 (Nedd4)
- nerfin-1 (nervous fingers 1)
- nmo (nemo)
- nudC (nudC)
- nudE (nudE)
- Octbeta2R (Octopamine beta2 receptor)
- Pak (p21-activated kinase)
- Pak3 (Pak3)
- Pi3K92E (Phosphatidylinositol 3-kinase 92E)
- pk (prickle)
- PlexB (Plexin B)
- pros (prospero)
- pyr (pyramus)
- Rab1 (Rab1)
- Rac1 (Rac1)
- repo (reversed polarity)
- Rheb (Ras homolog enriched in brain)
- RhoGAP68F (Rho GTPase activating protein at 68F)
- RhoGAP92B (Rho GTPase activating protein at 92B)
- rictor (rapamycin-insensitive companion of Tor)
- RIOK1 (RIO kinase 1)
- RIOK2 (RIO kinase 2)
- Sar1 (Secretion-associated Ras-related 1)
- sax (saxophone)
- Sdc (Syndecan)
- Sec23 (Secretory 23)
- Sec8 (Secretory 8)
- Seipin (seipin)
- shot (short stop)
- simj (simjang)
- Sin1 (SAPK-interacting protein 1)
- Smn (survival motor neuron)
- Snx16 (Sorting nexin 16)
- spas (spastin)
- spi (spitz)
- spict (spichthyin)
- stan (starry night)
- stau (staufen)
- Synd (Syndapin)
- tkv (thickveins)
- trio (trio)
- trol (terribly reduced optic lobes)
- Trpml (Transient receptor potential cation channel, mucolipin)
- Vang (Van Gogh)
- Vav (Vav guanine nucleotide exchange factor)
- wit (wishful thinking)
- wnd (wallenda)
- Wnt5 (Wnt oncogene analog 5)
- yki (yorkie)
- zld (zelda)
